glucose-6-phosphate isomerase activity
Candida tropicalis MYA-3404, Gene Ontology annotations

Catalysis of the reaction: alpha-D-glucose 6-phosphate = beta-D-fructose 6-phosphate.

Identifier: GO:0004347
Parent terms: is a intramolecular oxidoreductase activity, interconverting aldoses and ketoses
Aspect: molecular function
Evidence codes: IEA electronic annotation

Genes annotated directly (1):
- PGI1 (glucose-6-phosphate isomerase): enables, IEA
